Organism: Homo sapiens
Source: ChEA3 tissue library, lymphatic
Content: genes co-expressed with the factor in samples of this tissue

Co-expressed genes (299):
ZC3H4, PSD4, DOCK8, ANKMY1, AKNA, DOCK2, CTB-133G6.1, LRRC37A4P, TRRAP, TRANK1, INPP5D, FAM53B, WASH5P, SBF1, UNKL, TSSK4, ADCY7, ALOX12, DNAH1, STK10, PI4KA, ARID1A, SLC22A20P, PRR12, KMT2D,
DNHD1, NLRC5, SMG1P4, SLC38A9, SZT2, CABIN1, TLE3, DTX2, ARHGEF18, XXBAC-BPG246D15.9, CEP250, GTPBP1, RHBDF2, TOP3B, ZNF526, NRDE2, MED22, RBM14, HIF1AN, CHRNG, PRRC2B, SNRNP200, CARNS1, TRAPPC10, RP11-1415C14.3,
MADD, ABCC10, CCDC88C, DIDO1, ARHGAP45, RAD51D, SP4, FMNL3, LENG8, WDFY4, EHMT1, SPG11, GAK, GMIP, ITPR1, NPIPB4, RP11-1023L17.2, MAU2, KIF21B, SRRM2, TEP1, KDM4C, ZNF671, FAM78A, LINGO3,
VMAC, TMC6, ARL17A, PARVG, CRTC1, KDM2B, UBAP1L, SON, PRSS53, BTBD6P1, TATDN2P2, FNDC9, TTC7A, ARHGAP27, RYKP1, SPDYE16, JADE2, PRPF8, MORN1, FP325331.1, CYBC1, BLOC1S6, MORC4, HECTD4, PRRT3,
TTC34, ATP2A3, NLRC3, MED9, GVINP1, SMG1P1, TNK2, CIITA, AP000347.2, PANK4, NUP210, CA15P1, RNF213, ZBTB12BP, SMG1P3, RP11-192H23.4, MYO18A, SMG1, RABL2A, TUBGCP6, ZNF592, ZNF776, HCG4P11, DCDC2B, FSCN2,
ZNF500, PTK2B, ARID1B, ZNF317, CRB2, DOCK10, ZNF786, SPDYE10, BAZ2A, TRIM22, IKZF3, PLEKHM1P1, NDUFB4P6, ORAI2, KRT8P33, SETD4, PCNX3, TYK2, ATM, ZBTB40, PIAS4, NPAP1P4, CMTR1, TRIM62, R3HCC1L,
RAVER1, DDX17, C15orf40, RP11-553L6.3, ADAR, ARHGAP30, CYREN, LARGE2, KDM5A, LNPEP, MICAL3, OGG1, ANKRD44, STAG3L3, RP4-814D15.1, ZNF836, UNC13D, NPIPB9, PRR14L, TBC1D8B, CD37, DBNL, RPAP2, GPR132, HEMK1,
ZNF142, CTAGE7P, POLG, EP400, PAX5, RP11-564A8.4, PMS2P9, NPAP1P6, PLEC, TTN, CTD-2666L21.2, STIMATE, KCTD13, CTD-2192J16.20, MTMR4, SUGP2, SF1, ZNF687, PHRF1, SLC35E2B, OSBPL7, DUSP8P5, TMC8, SETD1B, PHB1P9,
DENND4A, AC087163.2, DENND4B, AC013264.1, SIDT2, WWP2, ATP9B, DNM1P47, SAMD9, MAN2B2, ACSS1, SIDT1, CLK3, LRRC37A2, CC2D1B, RP1-315G1.1, RP1-179N16.3, RAPGEF1, TMEM45A, RP4-682C21.2, MLLT6, CICP14, C22orf15, PI4KAP2, PRAG1,
PDLIM1P1, RHD, LPIN1, SMARCC2, ZZEF1, INVS, COL19A1, RP11-927P21.7, NSUN5P1, SLC7A5P2, IL16, PPIL2, CLEC16A, ORC4, RNF216P1, LFNG, NDOR1, AC093162.5, SARM1, SMG1P5, CCDC142, CYTH1, ASB16, ZNF236, RP11-815I9.3,
S100PBP, PRMT1P1, KRT18P57, KDM5D, LIG1, ZXDC, ABHD17AP5, RGPD8, MAP3K14, HLA-B, TMEM63A, OR52P1, B3GALT4, GRK6P1, AKAP10, KDM2A, PTBP1P, HIP1R, CCDC157, ARHGEF1, AC141586.5, PPIP5K1, RFX5, ATF7IP, AC011816.1,
SETP9, TEKTIP1, GRIN3B, ELK2AP, GNL3L, POLM, RP4-800G7.3, ZNF740, RNF103-CHMP3, POLR2J2, GS1-124K5.2, RIMBP3C, NBEAL2, TATDN2, HNRNPA1P49, OBSCN, HLA-C, AGRP, RNASE10, AHCYP5, XYLT2, SLC67A2, CYSLTR1, RP11-420K14.6

Transcription factor: ZNF646 (zinc finger protein 646)
